microRNA set: RFX3
Species: Homo sapiens
Database: miEAA, miRTarBase mature

microRNAs (18):
hsa-miR-1264 hsa-miR-128-3p hsa-miR-148b-3p hsa-miR-222-5p hsa-miR-335-5p hsa-miR-342-3p hsa-miR-3646 hsa-miR-3662 hsa-miR-3977 hsa-miR-4428 hsa-miR-4668-5p hsa-miR-4698 hsa-miR-544a hsa-miR-6071 hsa-miR-615-3p hsa-miR-6738-3p hsa-miR-6828-3p hsa-miR-892c-5p
